Organism: Homo sapiens
Source: DisGeNET, all sources
Class: Disease or Syndrome

Score below 0.1, mostly text-mined (22):
IFNG, FLI1, IL10, TNF, IL32, ANXA1, G6PD, GZMA, IL4, IL6, IL17A, CXCL10, MMP1, CCL2, SLA, PRDX2, AIM2, IL17D, MYDGF, LMLN, NLRP3, IL27

Disease: Infection by Leishmania braziliensis
UMLS: C0023288
